Organism: Rattus norvegicus
Source: Gene Ontology annotations
Aspect: biological process
Evidence codes: IEA electronic annotation; ISO sequence orthology

Genes annotated directly (5):
- C1h11orf98 (similar to human chromosome 11 open reading frame 98): involved in, IEA; ISO
- Ddx11 (DEAD/H-box helicase 11): involved in, ISO
- Fen1 (flap structure-specific endonuclease 1): involved in, IEA; ISO
- Rad21 (RAD21 cohesin complex component): involved in, IEA; ISO
- Sfpq (splicing factor proline and glutamine rich): acts upstream of or within, ISO

Further genes annotated to more specific terms (7):
- Bub1 (BUB1 mitotic checkpoint serine/threonine kinase)
- Slf2 (SMC5/6 complex localization factor 2)
- Slf1 (SMC5/6 complex localization factor 1)
- Sgo2 (shugoshin 2)
- Nsmce2 (NSE2 SUMO ligase component of SMC5/6 complex)
- Macroh2a1 (macroH2A.1 histone)
- Smc5 (structural maintenance of chromosomes 5)

GO term: positive regulation of sister chromatid cohesion
Any process that activates or increases the frequency, rate or extent of sister chromatid cohesion.
Identifier: GO:0045876
Synonyms: up regulation of sister chromatid cohesion; up-regulation of sister chromatid cohesion; upregulation of sister chromatid cohesion
Parent terms: is a regulation of sister chromatid cohesion; is a positive regulation of cell cycle process; is a positive regulation of chromosome organization
Regulates: positively regulates sister chromatid cohesion
Child terms with annotated genes: positive regulation of maintenance of sister chromatid cohesion (7)
